# ulnar-mammary syndrome

Organism: Homo sapiens
Source: Alliance of Genome Resources disease annotations
Evidence codes: IAGP association of genotype and phenotype; IEA electronic annotation

A syndrome that is characterized by posterior limb deficiencies or duplications, apocrine/mammary gland hypoplasia and, or dysfunction, abnormal dentition, delayed puberty in males, and genital anomalies and that has material basis in heterozygous mutation in the TBX3 gene.

Associated genes (1):
- TBX3 (T-box transcription factor 3): implicated, IAGP | implicated via orthology, IEA based on Tbx3 (Mmu)

Identifier: DOID:0060614
Synonyms: Pallister ulnar-mammary syndrome; Schinzel syndrome; ulnar-mammary syndrome of Pallister; UMS
Parent terms: is a autosomal dominant disease; is a syndrome; is a breast disease; is a Multiple Abnormalities
